Organism: Mus musculus
Source: Alliance of Genome Resources curated wild-type expression
Aspect: anatomical structure

Genes expressed here (4):
- Cacng4 (calcium channel, voltage-dependent, gamma subunit 4): (TS28, knock-in reporter)
- Ndrg2 (N-myc downstream regulated gene 2): (TS28, immunohistochemistry) PMID:16520977
- Sox9 (SRY (sex determining region Y)-box 9): (TS24, immunohistochemistry) PMID:29428562
- B3galt2 (UDP-Gal:betaGlcNAc beta 1,3-galactosyltransferase, polypeptide 2): (TS28, knock-in reporter)

Further genes annotated to more specific terms (3):
- Col2a1 (collagen, type II, alpha 1)
- Dnm3os (dynamin 3, opposite strand)
- Sfi1 (Sfi1 homolog, spindle assembly associated (yeast))

Structure: bronchus cartilage
Identifier: EMAPA:35192
Parent terms: is a respiratory system cartilage; part of bronchus connective tissue
Child terms with annotated genes: main bronchus cartilage (4)
